Organism: Homo sapiens
Source: Harmonizome dataset ESCAPE Omics Signatures of Genes and Proteins for Stem Cells
Set type: PubMedID
Association: gene-PubMedID associations by PubMedID of publication reporting gene signature
Measurement: association by data aggregation

Genes (12):
- ARID3A (AT-rich interaction domain 3A)
- ARID3B (AT-rich interaction domain 3B)
- GATAD2B (GATA zinc finger domain containing 2B)
- NACC1 (nucleus accumbens associated 1)
- NACC2 (NACC family member 2)
- POU5F1 (POU class 5 homeobox 1)
- RIF1 (replication timing regulatory factor 1)
- SALL1 (spalt like transcription factor 1)
- SALL4 (spalt like transcription factor 4)
- SMARCC1 (SWI/SNF related BAF chromatin remodeling complex subunit C1)
- WDR18 (WD repeat domain 18)
- ZNF281 (zinc finger protein 281)

Set: Protein_NACC1_17093407
Study: PMID:17093407
